Emerin complex 32
Homo sapiens, Harmonizome dataset CORUM Protein Complexes

Link: http://mips.helmholtz-muenchen.de/genre/proj/corum/complexdetails.html?id=5614
Set type: protein complex
Association: protein-protein complex associations from curated complexes
Measurement: association by literature curation

Genes (22):
ACTB BANF2 CHD4 DPY30 EMD H3C1 HDAC1 HDAC3 LMNB1 MED4 NMI RBL1 RBL2 RCOR1 SAP18 SMARCB1 SMARCC1 SMARCC2 SPTAN1 TBL1XR1 TBL1Y TRIM28
